Diaph2
Mus musculus, miEAA, miRTarBase mature

microRNAs (33):
mmu-miR-802-5p mmu-miR-466d-3p mmu-miR-466e-3p mmu-miR-1981-5p mmu-miR-1896 mmu-miR-329-3p mmu-miR-466i-3p mmu-miR-302a-3p mmu-miR-150-5p mmu-miR-466m-3p mmu-miR-467g mmu-miR-291a-3p mmu-miR-294-3p mmu-miR-3085-3p mmu-miR-692 mmu-miR-466f-3p mmu-miR-297b-3p mmu-miR-466o-3p mmu-miR-362-3p mmu-miR-466a-3p mmu-miR-5101 mmu-miR-129-1-3p mmu-miR-1971 mmu-miR-5127 mmu-miR-105
mmu-miR-669f-3p mmu-miR-302d-3p mmu-miR-3064-5p mmu-miR-302b-3p mmu-miR-669b-5p mmu-miR-129-2-3p mmu-miR-467f mmu-miR-295-3p
